# vascular endothelial growth factor receptor binding

Organism: Homo sapiens
Source: Gene Ontology annotations
Aspect: molecular function
Evidence codes: IBA biological aspect of ancestor; IDA direct assay; IEA electronic annotation; IPI physical interaction

Binding to a vascular endothelial growth factor receptor.

Genes annotated directly (4):
- VEGFA (vascular endothelial growth factor A): enables, IPI with FLT1 PMID:10471394; IPI with FLT1 PMID:11513746; IPI with NRP1 PMID:9529250; IBA
- PGF (placental growth factor): enables, IBA
- VEGFB (vascular endothelial growth factor B): enables, IBA
- VEGFD (vascular endothelial growth factor D): enables, IPI with FLT4 PMID:9435229; IBA; IEA

Complexes and other annotated entities (1):
- Vascular endothelial growth factor A complex: enables, IDA PMID:11513746

Further genes annotated to more specific terms (9):
- ITGA5 (integrin subunit alpha 5)
- GREM1 (gremlin 1, DAN family BMP antagonist)
- PDCL3 (phosducin like 3)
- VEGFC (vascular endothelial growth factor C)
- CCDC88A (coiled-coil and HOOK domain protein 88A)
- CADM4 (cell adhesion molecule 4)
- ITGB3 (integrin subunit beta 3)
- CDH5 (cadherin 5)
- DAB2IP (DAB2 interacting protein)

Identifier: GO:0005172
Synonyms: VEGF receptor binding; VEGFR binding
Parent terms: is a cytokine receptor binding; is a growth factor receptor binding
Child terms with annotated genes: vascular endothelial growth factor receptor 1 binding (3); vascular endothelial growth factor receptor 2 binding (9); vascular endothelial growth factor receptor 3 binding (2)
